# IPRIFLAVONE

Organism: Homo sapiens
Source: DGIdb

Targets (12):
- ATAD5 (ATPase family AAA domain containing 5): DTC
- CASP3 (caspase 3): DTC
- HTT (huntingtin): DTC
- MAPK1 (mitogen-activated protein kinase 1): DTC
- NPC1 (NPC intracellular cholesterol transporter 1): DTC
- RAB9A (RAB9A, member RAS oncogene family): DTC
- SENP6 (SUMO specific peptidase 6): DTC
- SENP7 (SUMO specific peptidase 7): DTC
- SENP8 (SUMO peptidase family member, NEDD8 specific): DTC
- SMN1 (survival of motor neuron 1, telomeric): DTC
- SMN2 (survival of motor neuron 2, centromeric): DTC
- STAT1 (signal transducer and activator of transcription 1): DTC
